HOXA1 (homeobox A1)
Homo sapiens, ChEA3 tissue library, urinary

Content: genes co-expressed with the factor in samples of this tissue

Co-expressed genes (300):
IGHE, CTD-2116N17.1, HCAR2, ZFP41, RP11-274B21.12, E2F4, RP3-461F17.3, RP11-27I1.4, ZNF57, RP11-403F21.4, GALNT2, ZNRF2P2, FAM86EP, TDH, GARIN4, UCHL3, RAET1G, DCST1, RP11-96L14.7, RP11-723O4.3, RIOX1, TMEM102, C16orf46, NDUFV2P1, MBLAC1,
BTNL10P, ADAD2, GLUD1P3, MRPS31P4, RP11-104G3.2, TSTD3P, CYP4F29P, RP11-146B14.1, ALDH3B1, RP11-81A22.5, FAM86HP, IQCH, AC093724.2, LA16C-306E5.2, RP11-15H20.8, ALX3, MIPEPP3, KRTAP5-2, TMEM191A, FAM86FP, PTCHD3P1, ZBTB45P1, WASHC2FP, OR2C3, CCDC192,
SMURF2P1, C1QTNF9B, MICE, MGAT2, CDRT15, FAM91A1, RP11-727A23.1, ADAM21, PFN1P4, RPL23AP53, IDSP1, AGAP10P, SYNJ2BP-COX16, RP11-55J15.2, AP002884.2, RP11-123K3.4, RP11-77K12.5, FAM187B2P, RP11-697N18.3, ULK4P2, DEFB109D, NOL12, ZNF174, MRPL36, CH17-13I23.3,
ZBTB45, RP11-508N22.9, REP15, RP4-614O4.11, RP11-505K9.4, OVCA2, PFN1P3, IFNWP19, AC090958.5, AC243587.1, HMGN2P5, RP11-343C2.9, RP5-937E21.8, CTD-2313N18.7, LL22NC03-80A10.6, TSSK1B, SUGT1P1, CCNQ, MANEAL, STRIP1, BMS1P21, LGALS9DP, BMS1P7, AC055876.1, SPDYE12,
GS1-259H13.13, RP11-193F5.4, ZNF137P, XX-FW81066F1.2, NRN1L, RP11-453E17.3, MRPL35P3, RP11-403I13.9, TEX12, PFN1P8, RP11-1223D19.2, PPP1R2P1, RP11-763B22.3, SIGLEC22P, CTD-2285G11.1, ULK4P1, RPS10P2, AC213203.1, YTHDF3, RP13-33H18.1, ZNF705EP, RP11-141C7.5, RPS4XP16, PFN1P6, CATSPERZ,
H3P4, DUS2, RP11-236F9.2, RP11-402G3.3, SPTLC1P1, RP11-266K4.1, HNRNPA1P7, RP11-23J9.7, RP11-402G3.5, NUTF2P2, MISFA, RP11-382B18.5, RP11-403P17.5, PKD1L3, TRGV1, RP11-244K5.6, FSIP1, ENPP7P1, RP11-419C5.2, BMS1P3, BMS1P4, FADD, OR52H2P, PARP4P3, SRP54-AS1,
TAS2R12P, AC018804.6, AGAP7P, RP11-407P15.1, RPSAP41, ZNF705A, ULK4P3, CYP2G1P, PGBD4P3, KLRA1P, RAB40AL, GJA9, RP11-10K17.3, ANTXRLP1, RPS21P4, AC005779.2, SH3BP1, BMS1P12, PPP1R2, RAB40A, RP11-301M17.1, NKAPP1, RP11-84A14.6, FAM238A, RP11-369J21.13,
AC023908.1, BEND3P3, RP1-302G2.5, OR52V1P, ZBTB32, SPNS1, AC130709.1, RP11-23J9.6, TRGV2, AC010547.9, RP11-474N8.9, NPPA, RP11-885B4.2, EOLA2, ZCCHC18, TMEM191B, RP11-295P9.13, RP11-586K12.13, DEFB109B, UBE2Q2P16, RP11-119F19.4, NBEAP3, RP11-551L14.8, TMEM265, FAM187A,
HMGN2P28, RP11-214K3.25, RP11-322E11.6, SNRPCP9, AC016582.2, RP11-213G2.1, CCL27, HCAR3, RP11-134G8.6, KCTD21, RP11-756A22.7, TEX21P, RP11-73B2.6, RP11-303G3.6, CTC-295J13.3, HCG27, RP3-465N24.5, GLUD1P2, RP11-119D9.4, RP11-472I20.5, SPDYE18, ADAM20P1, RP11-404P21.9, LMO7DN, CTXN2,
OR7E38P, ANKRD18EP, RP11-50E11.2, C6orf47, OR5AH1P, AC007272.3, HCG22, AP000304.12, RPL23AP51, RP11-506K19.1, RP11-478C6.2, AC092835.2, KCNK4, RFPL1, TRIOBP, RP11-157L3.6, OR6E1P, AC131097.4, OR2A1, PHF24, TRGV3, TPTE2P3, RP11-58C22.1, OGFOD2, GCSHP3,
OR5BK1P, GOLGA8M, XXBAC-BPG181B23.6, RP11-727A23.8, UBXN8, AF011889.5, TBC1D26, RP11-340E6.1, C3orf80, CR848007.2, RP11-262H14.11, GPR79P, ATE1OSP, CENPN, RP11-12A20.11, RP11-274B21.13, CEP164P1, RP11-458D21.5, KDM8, RP11-605P22.1, RP11-145E5.5, BMS1, TMED7-TICAM2, RP11-98L12.2, MBL1P,
ARSLP1, RP11-464D20.2, TIRAP, SLC25A1P5, NUP210P3, PRSS51, PDXDC1, CYP4F25P, SAPCD1, GLUD1P6, RP3-511B24.5, ZNF23, CCDC196, HMGN2P27, ST7, FAM90A1, RP11-574K11.31, RNASE3, DUXAP8, RCN1, RP1-37E16.12, ZNF883, RP11-100G15.10, FBXW10B, EXO5
